GLI1 (GLI family zinc finger 1)
Homo sapiens, TFLink, small- and large-scale evidence

Targets (119):
- AGBL5 (AGBL carboxypeptidase 5)
- AGR2 (anterior gradient 2, protein disulphide isomerase family member)
- AKAP9 (A-kinase anchoring protein 9)
- AKT1 (AKT serine/threonine kinase 1)
- ALCAM (activated leukocyte cell adhesion molecule)
- ALDH1A2 (aldehyde dehydrogenase 1 family member A2)
- ARB2A (ARB2 cotranscriptional regulator A)
- ASIC2 (acid sensing ion channel subunit 2)
- ATF7IP (activating transcription factor 7 interacting protein)
- ATP10B (ATPase phospholipid transporting 10B (putative))
- BCL2 (BCL2 apoptosis regulator)
- BCL2L14 (BCL2 like 14)
- BCL2L15 (BCL2 like 15)
- BHLHE41 (basic helix-loop-helix family member e41)
- BNC1 (basonuclin zinc finger protein 1)
- CASP8 (caspase 8)
- CCDC192 (coiled-coil domain containing 192)
- CCN1 (cellular communication network factor 1)
- CCND2 (cyclin D2)
- CCPG1 (cell cycle progression 1)
- CDC42BPA (CDC42 binding protein kinase alpha)
- CDK2 (cyclin dependent kinase 2)
- COPS5 (COP9 signalosome subunit 5)
- CP (ceruloplasmin)
- CXCR4 (C-X-C motif chemokine receptor 4)
- DARS2 (aspartyl-tRNA synthetase 2, mitochondrial)
- DMXL2 (Dmx like 2)
- DNAJB9 (DnaJ heat shock protein family (Hsp40) member B9)
- DRG2 (developmentally regulated GTP binding protein 2)
- EGR2 (early growth response 2)
- EHF (ETS homologous factor)
- EIF4A1 (eukaryotic translation initiation factor 4A1)
- EIF4A2 (eukaryotic translation initiation factor 4A2)
- EMB (embigin)
- EML6 (EMAP like 6)
- FAS (Fas cell surface death receptor)
- FASN (fatty acid synthase)
- FOXA1 (forkhead box A1)
- FOXA2 (forkhead box A2)
- GATM (glycine amidinotransferase)
- GLRX (glutaredoxin)
- GOSR1 (golgi SNAP receptor complex member 1)
- H2AX (H2A.X variant histone)
- HIBCH (3-hydroxyisobutyryl-CoA hydrolase)
- HNRNPA1 (heterogeneous nuclear ribonucleoprotein A1)
- HSD17B2 (hydroxysteroid 17-beta dehydrogenase 2)
- IGFBP6 (insulin like growth factor binding protein 6)
- IL1R2 (interleukin 1 receptor type 2)
- ITIH3 (inter-alpha-trypsin inhibitor heavy chain 3)
- JUN (Jun proto-oncogene, AP-1 transcription factor subunit)
- JUP (junction plakoglobin)
- KANK1 (KN motif and ankyrin repeat domains 1)
- KDM1A (lysine demethylase 1A)
- KIDINS220 (kinase D interacting substrate 220)
- KRT18 (keratin 18)
- LDLR (low density lipoprotein receptor)
- MGMT (O-6-methylguanine-DNA methyltransferase)
- MLLT3 (MLLT3 super elongation complex subunit)
- MMP13 (matrix metallopeptidase 13)
- MTIF3 (mitochondrial translational initiation factor 3)
- MTSS1 (MTSS I-BAR domain containing 1)
- MTUS1 (microtubule associated scaffold protein 1)
- MUC5AC (mucin 5AC, oligomeric mucus/gel-forming)
- MYC (MYC proto-oncogene, bHLH transcription factor)
- MYCL (MYCL proto-oncogene, bHLH transcription factor)
- MYO15A (myosin XVA)
- MYO1E (myosin IE)
- NKX2-8 (NK2 homeobox 8)
- NPDC1 (neural proliferation, differentiation and control 1)
- NPM1 (nucleophosmin 1)
- NTRK2 (neurotrophic receptor tyrosine kinase 2)
- PA2G4 (proliferation-associated 2G4)
- PDE4B (phosphodiesterase 4B)
- PDGFRA (platelet derived growth factor receptor alpha)
- PLTP (phospholipid transfer protein)
- PRKCH (protein kinase C eta)
- PRPSAP1 (phosphoribosyl pyrophosphate synthetase associated protein 1)
- PRR5L (proline rich 5 like)
- PTCH1 (patched 1)
- PTPRO (protein tyrosine phosphatase receptor type O)
- PVR (PVR cell adhesion molecule)
- RABGGTB (Rab geranylgeranyltransferase subunit beta)
- RBM39 (RNA binding motif protein 39)
- RGS16 (regulator of G protein signaling 16)
- S100A7 (S100 calcium binding protein A7)
- S100A9 (S100 calcium binding protein A9)
- SELENOP (selenoprotein P)
- SEMA3C (semaphorin 3C)
- SFRP1 (secreted frizzled related protein 1)
- SGK1 (serum/glucocorticoid regulated kinase 1)
- SH3GLB1 (SH3 domain containing GRB2 like, endophilin B1)
- SLC19A1 (solute carrier family 19 member 1)
- SLIT2 (slit guidance ligand 2)
- SMAD4 (SMAD family member 4)
- SOCS1 (suppressor of cytokine signaling 1)
- SOX9 (SRY-box transcription factor 9)
- SPP1 (secreted phosphoprotein 1)
- SRI (sorcin)
- SYNM (synemin)
- TANK (TRAF family member associated NFKB activator)
- TBL1XR1 (TBL1X/Y related 1)
- TH (tyrosine hydroxylase)
- TMCC3 (transmembrane and coiled-coil domain family 3)
- TNFRSF10B (TNF receptor superfamily member 10b)
- TOM1 (target of myb1 membrane trafficking protein)
- TP53 (tumor protein p53)
- TRIM33 (tripartite motif containing 33)
- TSC22D1 (TSC22 domain family member 1)
- TST (thiosulfate sulfurtransferase)
- TXK (TXK tyrosine kinase)
- UBAP2L (ubiquitin associated protein 2 like)
- UMPS (uridine monophosphate synthetase)
- USP7 (ubiquitin specific peptidase 7)
- WHAMM (WASP homolog associated with actin, golgi membranes and microtubules)
- XPO1 (exportin 1)
- XRN1 (5'-3' exoribonuclease 1)
- YIPF5 (Yip1 domain family member 5)
- ZBED5 (zinc finger BED-type containing 5)
- ZFAND6 (zinc finger AN1-type containing 6)
